Curated Gene Ontology annotations of one organism
Evidence codes: EXP inferred from experiment

alpha-agarase activity (molecular function, GO:0033953)
- agaA (Alpha-agarase): enables, EXP PMID:8513809

Organism: Alteromonas agarilytica
